dorsal longitudinal indirect flight muscle
Drosophila melanogaster, Alliance of Genome Resources curated wild-type expression

Indirect flight muscle that extends anterioposteriorly, along the full length of the thorax (Dickinson and Tu, 1997). There are six of these muscles on each side, each with a single muscle cell (Dickinson and Tu, 1997). They have anterior attachment sites across the anterior and dorsal tergum and posterior attachment sites in the postnotum (Miyan and Ewing 1985). It functions to depress the wings by longitudinal arching of the scutum (Miller, 1950).

Identifier: FBbt:00058883
Synonyms: DLM; dorsal longitudinal muscle; dorsal medial indirect flight muscle; dorsal medial muscle; dorsal median muscle; dorso-longitudinal muscle
Parent terms: is a flight power muscle
Child terms with annotated genes: dorsal longitudinal indirect flight muscle cell (13)

Genes expressed here (1):
- ewg (erect wing): (pupal stage P6, immunohistochemistry) PMID:27039019

Further genes annotated to more specific terms (12):
- Itpr (Inositol 1,4,5,-trisphosphate receptor)
- Mhc (Myosin heavy chain)
- sing (singles bar)
- Act88F (Actin 88F)
- b (black)
- ebd1 (earthbound 1)
- blow (blown fuse)
- mbc (myoblast city)
- sd (scalloped)
- kirre (kin of irre)
- Rbf (Retinoblastoma-family protein)
- vg (vestigial)
